GO term: calcium ion import
Species: Caenorhabditis elegans
Database: Gene Ontology annotations
Description: The directed movement of calcium ions into a cell or organelle.
Identifier: GO:0070509
Synonyms: calcium ion uptake
Parent terms: is a calcium ion transport
Child terms with annotated genes: calcium ion import across plasma membrane (10)
Aspect: biological process
Evidence codes: IDA direct assay

Genes annotated directly (1):
- sca-1 (Calcium-transporting ATPase): involved in, IDA PMID:11559701

Further genes annotated to more specific terms (10):
- ocr-4 (Ion transport domain-containing protein)
- unc-2 (Voltage-dependent calcium channel type A subunit alpha-1)
- ocr-1 (ANK_REP_REGION domain-containing protein;Ion transport domain-containing protein)
- ocr-2 (Ion transport domain-containing protein)
- unc-38 (Acetylcholine receptor subunit alpha-type unc-38)
- acr-2 (Acetylcholine receptor subunit beta-type acr-2)
- ocr-3 (Ion transport domain-containing protein)
- unc-63 (Acetylcholine receptor subunit alpha-type unc-63)
- acr-3 (Acetylcholine receptor subunit beta-type acr-3)
- egl-19 (Voltage-dependent L-type calcium channel subunit alpha)
